Set: znf189
Organism: Homo sapiens
Source: Harmonizome dataset GeneRIF Biological Term Annotations
Set type: biological term
Association: gene-biological term associations from literature-supported statements describing functions of genes
Measurement: association by literature curation
zinc finger protein 189. Kruppel-like zinc finger proteins such as ZNF189 contain a conserved stretch of 7 amino acids that connects a variable number of DNA-binding zinc finger repeats of the cys(2)his(2) (C2H2) type (summarized by Odeberg et al., 1998 [PubMed 9653648]). Approximately 30% of human Kruppel-like zinc finger proteins contain an N-terminal Kruppel-associated box (KRAB) domain. The KRAB domain consists of approximately 75 amino acids that may be subdivided into an A box, which is present in every KRAB domain and is essential for transcriptional repression, and a B box, which is not always present.[supplied by OMIM, May 2010] (NCBI Entrez Gene Database, 7743)

Genes (3):
- FLNB (filamin B)
- HIC1 (HIC ZBTB transcriptional repressor 1)
- ZNF189 (zinc finger protein 189)
